mitotic recombination: increased
Candida albicans SC5314, Candida Genome Database phenotype annotations

Measures of the rate of recombination or total recombination observed during the mitotic cell cycle.

Genes whose perturbation gives this phenotype (1):
- MAD2 (spindle checkpoint protein): null, homozygous diploid, classical genetics PMID:31817479
